ZZZ3 (zinc finger ZZ-type containing 3)
Homo sapiens, ChEA3 tissue library, endocrine glands

Content: genes co-expressed with the factor in samples of this tissue

Co-expressed genes (300):
OTUD4P1, ALMS1, BIRC6, USP34, HECTD1, ATP1B1P1, MON2, PHF3, AC007000.10, CLDN20, USP9X, CEP192, ZNF510, PBRM1, CAPN7, SHPRH, MDN1, SETX, WAPL, RANBP2, SMARCAD1, PCM1, RIF1, FER, AC008072.1,
FAM228B, DENND4C, TASOR2, RP11-162G10.1, SLC2A3P4, TOGARAM1, VPS13A, CPLANE1, GOLGB1, RP5-1041C10.3, FAT4, NF1, TRPS1, CCDC7, VPS13C, CEP295, ZNF507, ZNF678, SMAD2, RP11-532F6.2, GOLGA4, INTU, ERVW-1, MATR3, ERCC6,
OMG, LCLAT1, DDX10P1, ZNF148, UBE3A, DDX60L, BPTF, CTD-2339M3.1, DMXL1, RP11-289A15.1, NSD3, RELCH, RNF169, PPP6R3, BLTP1, CHD6, EIF4B, ZNF471, DDX18P5, RP11-124L9.2, RPAP2, N4BP2, ZNF236, MYO9A, SETD2,
BRWD1, ZNF782, ZNF621, ANKRD28, CNOT1, FBXO15, NOPCHAP1, DCDC2B, ZNF460, MTR, FCF1P7, CDK13, BDP1, ZNF772, MSH3, RP1-179N16.3, MAP3K4, INO80D, UGGT2, RALGAPB, B4GALNT2, BRD10, VPS13D, KDM4C, AC003989.4,
TTC3, ZNF132, RALGAPA1, DYNC1H1, PCDHGB9P, ZNF644, ANKAR, UBN2, VPS13B, QSER1, USP25, DDHD1, NUP98, HERC1, SP3, SCAF8, CEP350, TMPRSS11CP, TASOR, TBL1XR1, TFPI, UTRN, FBXL4, CTD-2553L13.7, KMT2C,
YBX1P3, HUWE1, NIPBL, ZNF84, CENPC, DNAJC10, FNDC3A, ERBIN, TIGD1, TNRC6B, AP000769.1, UBE2CP1, RP11-317B17.4, ATXN1, FGD6, CTC-471F3.5, KIAA1328, SACK1B, RP11-420K10.1, UBR3, CCDC169, BRWD3, HTR1DP1, RABGAP1, LRBA,
SYNE2, BTAF1, CHCHD4P5, DIS3, STK33, ZNF91, PIK3R4, DOCK5, CHD7, KIAA0825, BOD1L1, AC006994.1, CFAP69, RP11-1264N5.1, PRR14L, CEP128, RP11-445J14.1, MAP4K3, AC124312.1, GPR52, TP53BP1, SLC5A3, ATM, SPG11, SPICE1,
SP1, PIKFYVE, PHIP, ADAM10, AC092881.1, ZFYVE9, RP11-476C8.2, ARID1B, CEP70, ADAM32, AP002962.1, AHNAK, ZBTB20, FNDC3B, RPL17P17, KMT2A, FRK, MAP3K7, DOCK11, SPTLC3, FSIP2, REV1, CYP51A1P3, MIA3, RP11-162A12.3,
MAGI3, SFT2D2, MYCBP2, ODF2L, MACF1, CRYBG3, ZC3H14, TNKS, TRIM2, NBEAL1, ATR, RP11-475E11.2, CAPS2, EXOC4, DNAJC13, WDR7, NMNAT1P1, ZMYM1, ANKRD36B, MPDZ, NRBF2P5, TENT2, MIPOL1, CBX5, RP11-491H9.3,
HECTD4, FAM241A, DOCK1, MIB1, RALGAPA2, RBM12B, NOTCH2, GOLGA3, AP3B1, RP11-106E7.1, USP47, FNTA, XRN2, FCF1P5, MTX3, NCOA2, NSD1, IFNK, ALPK1, PPP1R8P1, NBAS, TRAPPC10, BTF3P12, MAP3K2, DPY19L2P1,
OXNAD1, LIG3, RIC1, PJA2, PCNX4, WDR36, RP11-668G10.2, NKTR, TCF12, RAPH1, RP11-453E17.4, TAS2R13, SLC2A3P2, EFHC1, APOL4, DIDO1, METTL21AP1, ATP9B, TRRAP, REST, MKRN5P, LNPEP, RP11-174F8.1, CAND1, UBR2,
BAZ2B, SMCHD1, AVL9, SETD5, THADA, RP11-73E6.2, SMG1, CHML, MAPK8, PRKD3, RP11-17E4.1, AC074367.1, BMP2KL, LYST, SMG1P1, WDFY3, RP11-10L12.2, COL4A5, DICER1, AKR1B15, ULK4, N4BP2L2, ZNF518B, FOCAD, ZNF721
